Organism: Mus musculus
Source: Mouse Genome Informatics, Mammalian Phenotype annotations of single-gene genotypes

Genes whose perturbation gives this phenotype (8):
- Arhgap29 (Rho GTPase activating protein 29): Arhgap29<tm1Murr>/Arhgap29<+> PMID:28817352; Arhgap29<em1(IMPC)J>/Arhgap29<+> PMID:28817352
- Fgf10 (fibroblast growth factor 10): Fgf10<tm1Wss>/Fgf10<tm1Wss> PMID:15199404
- Fgfr2 (fibroblast growth factor receptor 2): Fgfr2<tm1.1Dsn>/Fgfr2<tm1.1Dsn> PMID:15199404
- Irf6 (interferon regulatory factor 6): Irf6<tm1Mjd>/Irf6<tm1Mjd> PMID:17041603; Irf6<clft1>/Irf6<clft1> PMID:20196077; Irf6<Gt(OST398253)Lex>/Irf6<Gt(OST398253)Lex> PMID:20196077; 1 more
- Jag2 (jagged 2): Jag2<tm1Grid>/Jag2<tm1Grid> PMID:9531541; Jag2<tm2.2Grid>/Jag2<tm2.2Grid> PMID:20533406
- Kdf1 (keratinocyte differentiation factor 1): Kdf1<shd>/Kdf1<shd> PMID:24075906
- Ripk4 (receptor-interacting serine-threonine kinase 4): Ripk4<tm1Pmh>/Ripk4<tm1Pmh> PMID:25430793
- Sfn (stratifin): Sfn<Er>/Sfn<Er> PMID:6643653

Phenotype: palatal shelf fusion with tongue or mandible
palatal shelves do not elevate during development and instead fuse with tongue tissues or with the mandible tissues
Identifier: MP:0009884
Parent terms: is a abnormal palatal shelf morphology
